Organism: Homo sapiens
Source: Enrichr library DepMap WG CRISPR Screens Sanger CellLines 2019
Set type: genes whose CRISPR knockout reduces the fitness of a cancer cell line
Resource: https://depmap.org/

Genes (169):
ACIN1, ACTB, ACTR1A, ANKMY2, ANKRD11, ARFRP1, ARHGAP11A, ARHGAP11B, ARHGEF33, ATP5MGL, BCAP29, BTAF1, BTBD7, BTF3, CARM1, CCDC107, CCDC38, CCL7, CCNL1, CDC25B, CDCA5, CENATAC, CFAP47, CHD4, CIMIP1,
CNR1, COG3, COPS3, COX19, COX20, CPSF4, CT83, CYFIP1, DAZL, DCTN4, DDX11, DNAJC9, DROSHA, EEF1G, EIF3L, ESCO2, ETFRF1, EXOC5, EXOC8, FAM50A, FAM91A1, FEN1, FERMT2, FNBP4, GABPB1,
GLMN, GOLT1B, GPX4, GTF2IRD2B, HMGN2, HNRNPM, IFNA4, IFNA5, ING3, INTS12, INTS5, IPO7, IPO9, ISCA2, JMJD6, KAT7, KIF18B, KIFBP, KLF16, KRAS, KRT8, KRTAP5-7, KRTAP9-2, LARP6, LEMD3,
LPAR1, MAGED4, MAGED4B, MARS2, MATR3, MCTS1, MIS18BP1, MIX23, MIXL1, MOB4, MORN2, MPRIP, MRPS5, MYH9, MYL12A, NACA, NBAS, NCKAP1, NCOR1, NELFA, NHLRC2, NHLRC3, NOC3L, NOLC1, NOP2,
NUMA1, OSBP, PAF1, PAXBP1, PDAP1, PDCD2, PFN1, PHGR1, PKN2, PLA2G10, PNISR, PNMA6A, POT1, PPP2R3C, PPP3CB, PPP4R2, PRP4K, PSMC5, PSMD8, PTK2, PTMS, RANBP1, REV3L, RFC1, RGS13,
RNF168, RPAIN, RPP25L, RPRD1B, RRAGA, SART1, SCAF1, SCG5, SEC14L2, SETD5, SFR1, SHC3, SHOC2, SPANXA2, SPANXN2, SRF, SUGT1, TACC3, TADA2A, TBP, TCEAL9, TM2D2, TPRKB, TRAPPC13, TUBG2,
UBC, UBE2H, UFC1, UFM1, UGT1A5, UQCRH, VCL, VCX2, VPS13D, VPS52, VRK1, XRCC4, YPEL5, YY1, ZMAT2, ZNF431, ZNF559, ZNF593, ZNF705G

Gene list: CAS-1
